Structure: precaudal vertebra
Species: Danio rerio
Database: Alliance of Genome Resources curated wild-type expression
Description: Post-cranial vertebrae lacking hemal spines (Weitzman, 1962), refers generally to the anterior vertebral region bounding the abdominal cavity. Alternate but not quite synonymous terms are abdominal or trunk vertebrae, which bear parapophyses and ribs. In many actinopterygians dorsal to the posterior abdominal cavity there are transitional vertebrae lacking ribs but also without hemal spines or sometimes even enclosed hemal arches. The primary definition would identify these vertebrae as precaudal.
Identifier: ZFA:0000263
Synonyms: precaudal vertebrae
Parent terms: is a vertebra; part of trunk
Child terms with annotated genes: non-Weberian precaudal vertebra (1)
Aspect: zebrafish anatomy

Genes expressed here (1):
- ercc2 (ERCC excision repair 2, TFIIH core complex helicase subunit): (Adult, RT-PCR) PMID:22187342

Further genes annotated to more specific terms (1):
- comp (cartilage oligomeric matrix protein)
